Disease: non-syndromic intellectual disability
Species: Drosophila melanogaster
Database: Alliance of Genome Resources disease annotations
Description: An intellectual disability that is characterized by the absence of associated medical and behavioral signs and symptoms.
Identifier: DOID:0050889
Parent terms: is a intellectual disability
Child terms with annotated genes: non-syndromic X-linked intellectual disability (27)
Evidence codes: IEA electronic annotation

Associated genes (1):
- Sc2 (Sc2): implicated via orthology, IEA based on TSC13 (Sce)

Further genes annotated to more specific terms (27):
- Gdi (GDP dissociation inhibitor)
- CG42788 (uncharacterized protein)
- Pak (p21-activated kinase)
- al (aristaless)
- woc (without children)
- Acsl (Acyl-CoA synthetase long-chain)
- SRPK (SR Protein Kinase)
- Tsp29Fb (Tetraspanin 29Fb)
- faf (fat facets)
- Klp3A (Kinesin-like protein at 3A)
- siz (schizo)
- CG1812 (uncharacterized protein)
- Trm7-34 (tRNA methyltransferase 7-34)
- HUWE1 (HECT, UBA and WWE domain containing E3 ubiquitin protein ligase 1)
- BRWD3 (BRWD3)
- CG16865 (uncharacterized protein)
- dlg1 (discs large 1)
- Rab39 (Rab39)
- not (non-stop)
- hbn (homeobrain)
- THADA (THADA)
- sxc (super sex combs)
- S6kII (Ribosomal protein S6 kinase II)
- Syn (Synapsin)
- CstF64 (Cleavage stimulation factor 64 kD subunit)
- bnl (branchless)
- Trm7-32 (tRNA methyltransferase 7-32)
